Organism: Caenorhabditis elegans
Source: WormEnrichr library GO Biological Process AutoRIF Predicted zscore
Set type: genes predicted for the term from their co-expression with genes already linked to it

Genes (200):
mec-9, E04F6.10, ets-5, acr-12, nmr-2, ser-7, zig-8, lim-4, gopc-1, ZC132.11, F44G4.7, ilys-4, T09A5.14, egl-47, sre-23, srh-130, unc-4, nlp-64, nssp-53, F09G8.5, C01G5.25, ins-18, nlp-50, nssp-58, irld-42,
nssp-24, glr-1, acr-14, nlp-43, bbs-8, ift-139, osm-12, daf-10, semi-1, rgs-3, H23L24.1, T10E9.5, npr-25, AH9.6, C15C7.4, seb-2, sol-1, sri-30, shw-1, cdkl-1, nhr-258, F02C12.2, D2023.3, W05E10.2, F32B4.5,
flp-5, glr-5, inpp-1, tig-2, nlp-21, nhr-196, F54F12.2, flp-27, kcnl-3, nssp-52, npr-29, K04D7.6, R13H7.2, unc-24, cka-2, mtd-1, glr-8, F19C7.8, wdr-54, C13G3.1, odr-2, lgc-58, kcnl-4, kvs-1, oig-5,
dhhc-11, twk-17, flp-34, frpr-6, R11D1.7, kvs-2, exp-2, nssp-56, snt-4, unc-46, glb-18, C09G5.13, srh-29, rom-2, mec-7, ast-1, K03H6.4, znf-474, arrd-15, ins-3, tmem-132, Y6B3B.7, ugt-56, ZK867.2, lgc-4,
C01C4.2, xbx-9, T10G3.8, W02C12.2, ric-19, ZK856.14, T14B4.8, shk-1, acr-2, ins-30, K06A4.2, lgc-38, T27A10.2, F21C10.3, mec-10, Y22D7AL.16, sru-39, F31F7.2, F43C9.2, irk-1, mcp-1, srd-32, nssp-86, ins-22, hot-3,
twk-43, flp-9, F58B4.6, sra-12, glb-19, lgc-57, B0563.6, sri-45, madd-4, gpa-14, ZK54.3, tsp-7, C17H12.10, lron-5, nhr-167, C34B4.3, gcy-8, ZC132.3, ZK470.1, sphr-1, mec-17, dyf-6, nssp-30, mec-2, lin-11,
F37A4.6, tyra-3, twk-23, pgal-1, capa-1, mps-1, snn-1, osm-10, unc-25, B0222.1, lurp-4, Y106G6G.2, T01C8.3, stg-1, unc-30, jkk-1, Y102A11A.9, C23G10.10, cal-4, C02H6.3, klp-13, H10D18.5, gpr-158, srw-10, ser-2,
C08G9.1, irld-40, C33A12.4, nhr-158, cah-2, apt-9, hot-5, H10D18.1, cmk-1, nlp-58, nssp-38, T06G6.3, osm-5, sto-2, K02F2.5, nlp-99, C44H4.6, Y57A10C.9, npr-18, E02A10.3, lron-6, snet-1, lite-1, ceh-57, sue-1

Gene list: negative regulation of cyclic nucleotide biosynthetic process (GO:0030803)
